inositol-2,4,5,6-tetrakisphosphate 5-phosphatase activity
Nakaseomyces glabratus CBS 138, Gene Ontology annotations

Catalysis of the reaction: 1D-myo-inositol 2,4,5,6-tetrakisphosphate + H2O = 1D-myo-inositol 2,4,6-trisphosphate + phosphate.

Identifier: GO:1990650
Parent terms: is a inositol tetrakisphosphate phosphatase activity
Aspect: molecular function
Evidence codes: IEA electronic annotation

Genes annotated directly (1):
- INP53 (INP53): enables, IEA
